Factor: SPT15 (TATA-binding protein)
Species: Saccharomyces cerevisiae
Database: ChIP-Atlas target genes
Method: ChIP-seq peaks within 1 kb of the transcription start site, averaged over public experiments; at most 1,000 genes are listed

Genes ranked by mean peak score (1000):
ARP10, YER138W-A, YOR289W, SNU56, AMD2, YMR247W-A, RKR1, YKU70, RIT1, TCM62, YOP1, YPL060C-A, YJL114W, YHL009W-B, YHL009W-A, ASF1, URA4, YOR072W-B, SGO1, ATP25, YOR192C-B, ISD11, YVC1, TCB1, PDS5,
YDR034C-D, UBC9, UBC5, TGL2, NPR3, YPR108W-A, TEN1, LOT6, MIM1, MDM38, LAG2, YOL103W-A, YGR038C-A, TRM12, GIS4, HIS2, MLH2, YMR046C, YMR045C, YBL005W-B, YBL005W-A, UTP22, THI4, YGR161W-A, YFL002W-B,
YDR261W-A, UBP9, MIC19, DCV1, CUS2, GRX3, UTP20, YGR161W-B, YFL002W-A, YDR210W-B, YCL019W, NOT5, SSM4, YDR261C-C, YPL257W-A, YLR157C-A, YER137C-A, YDR365W-A, YPR158W-A, YOR142W-A, YMR051C, YML045W-A, YGR161C-C, YER159C-A, YDR316W-A,
YDR098C-A, YBR012W-A, SLU7, YPR137C-A, YAR010C, YJR028W, YPR137C-B, TSR4, DCD1, MRPS35, REC8, HAA1, CLU1, YML040W, YLR256W-A, YLR227W-A, YJR026W, SEM1, YGL039W, YPR158C-C, PGM2, PGM1, UGA4, YDR034C-C, SKN1,
PRK1, BMT5, YDR261C-D, YPL257W-B, YLR157C-B, YJR027W, YGR027W-A, YER138C, RSR1, YOR192C-A, PEX27, YLR410W-B, YLR410W-A, YCL020W, MSH4, ATP1, RHB1, YGR174W-A, CBP4, YPR158W-B, YML045W, YDR316W-B, YNL018C, PUB1, IAT4,
UBA2, PTP3, YOL103W-B, YML039W, RAD7, ARO5, PFS1, YKL068W-A, RBP95, PMT7, UBC8, UBC12, UBC11, SPT7, YIL102C, GMC1, BCH2, APS3, ASI1, NCE103, SVP26, COG8, VPH2, SBA1, CDC42,
RSM26, AIM25, YNL054W-A, EST3, ORM1, MIX23, HYM1, YDR261W-B, OST5, MTC3, YOR142W-B, VPS71, YDR365W-B, YDR262W, RGI2, YNR077C, YNL042W-B, BOP3, MDV1, PAN1, INP2, SLO1, ISC10, CLB5, ACO2,
YMR050C, MPD1, VMA3, DPH6, KRE33, FYV6, SIS2, AIM29, URA10, STE6, CBT1, MSS1, MRPL3, BUR6, YGR038C-B, TIM10, RPT6, ALG13, THI21, YDL022C-A, DIA3, RPA135, PMU1, YER160C, FAR3,
MRPS8, AIM36, YGR161C-D, SPI1, YDR170W-A, SEC7, YKT6, PEX1, YJL028W, YJL027C, VPS53, YOL019W-A, TOS7, FCF1, SGT2, YKU80, YLR227W-B, VHR1, CHO1, PTR3, CDC14, YOR192C-C, RML2, PEX25, CAR1,
FMP10, YOR131C, SUA5, SPO74, TIM9, SES1, ATG31, EMP24, YDR098C-B, GCD6, TIM13, LEU2, IMD2, PHO23, ERP2, BUD31, ORT1, PRE1, FBP1, THI20, PCL5, YML054C-A, YML053C, MRX18, PRP6,
TYW3, MIP6, JJJ2, VOA1, NUP192, CYR1, CTK2, MCD4, YDL007C-A, RPT2, ADY4, CGR1, TMA10, NMA1, GCN20, RNR2, HKR1, THG1, GND2, COQ6, ERG7, BCL1, YNL034W, YCS4, YBR013C,
GRX7, NUP2, YPR158C-D, KRE6, UIP3, REV1, CIT1, PSH1, UTR5, MTC7, MCM3, HYP2, YFR035C, PHO4, CDC26, SDH9, ARG80, ARA2, MNT3, YDL009C, APC11, KEX1, ARO8, SRP102, PPT1,
ASN2, YDR034C-A, YFL068W, YER190C-B, ERV15, YLR162W, YLR161W, YLR159W, YLR156W, RRT15, MSP1, DUR12, YBR012W-B, TIF4631, ERV1, RPC17, ECM11, MET17, ZEO1, YOL107W, INO4, DFP3, SAT4, RNR4, YHR218W,
YBL111C, GCN4, YHL049C, POL32, YPR159C-A, GPH1, RPL26A, YML133C, YER189W, COG2, KAE1, UBC4, YPR202W, YFL064C, PRM8, ERV14, CPP3, ARO3, SNX4, YCL021W-A, YKR041W, YNL284C-B, YNL284C-A, UBC6, FMP33,
MIA40, CRH1, MRPL10, PMD1, GLC7, UFO1, YJR056C, YAP3, YRF1-8, YRF1-5, YRF1-1, LOH1, YER137C, CDC8, HIT1, CNB1, YRF1-7, YRF1-6, YRF1-3, RAD50, NRD1, YLR462W, YEL075C, YGR109W-B, YGR109W-A,
CLB6, CRP1, YLL066W-B, RPS24B, YOL166W-A, ULI1, YLR159C-A, YLR157C-C, YLR156C-A, YLR154C-H, RPL2B, YTM1, FSF1, GPA1, YLR406C-A, RPL31B, GAG1, RTA1, RPS0A, YRF1-2, YLL066C, YCR108C, SRF1, RPL41B, RPL36B,
SPO13, RPS0B, FRE8, DFR1, TIM21, RPL26B, YER134C, GDI1, RPS29A, UBA1, TRP3, RPS4B, MNL1, TRM11, MSI1, HRP1, YJL113W, GCN3, RPL27B, REH1, SML1, NTE1, HUG1, CMP2, RRP15,
TSA1, RPS25B, RPL27A, YDR524C-B, SNA2, AGE1, BUB1, YOR292C, RPS10A, AAR2, YNL162W-A, RPL42A, GOT1, AAT2, RPL36A, RPS8A, ANB1, RPL37A, RGM1, MMS2, MF(ALPHA)2, RPL33B, VPS73, RPL28, YPR203W,
YFL065C, UTP6, RPS18A, UGO1, RPL16A, YDR042C, RPL16B, RPS11B, FMP23, RPS8B, AST2, RPS14A, TEM1, RPS1B, RPL17A, RPL35A, YOR293C-A, VPS17, RPL15B, RPS23B, NAT3, ANP1, YNL054W-B, POR1, RPL40A,
MLP2, RPS27A, RPL1B, RPL1A, PCL10, MRM2, PPH21, RPL4A, RPL18A, SOP4, RPS14B, YFR057W, RPL3, HTB2, HTB1, HTA2, TPI1, RNH203, RPL17B, ATG27, RPL41A, RPL10, BUD20, YET3, BDF2,
HCM1, YRA1, RPL42B, SLM4, YNK1, RPL11B, MRP13, RPA34, YKL096C-B, CWP2, YBL071C-B, KTI11, HIS4, HHT2, HHF2, RPS7A, RPL19A, AAC3, CHS7, FMP25, ADH1, HEM4, CAF20, RPL14A, RPL35B,
MET4, LEU4, RPS6B, RPS6A, ILV5, ATG33, CCW12, YBL028C, RPL19B, RPL2A, RPL13A, YIL082W-A, CAB2, RGT1, PHM6, NUP188, CAC2, RPL30, RPL24A, RPS11A, RPS16A, RPL13B, BBC1, TKL1, FBA1,
YGL188C-A, RPS26A, TOS4, EMG1, RPL33A, YML6, RPS17A, SEC59, RIA1, VMA6, RPL6B, SED1, MBF1, BUD7, MAD1, RPS12, IES6, GLY1, RPL9B, RPL21A, HTA1, RPS15, RPP2A, NOP12, YMR242W-A,
RPL20A, RPL6A, YOR394C-A, DPM2, TEF2, TEF1, HMO1, ARG82, YIL134C-A, VHS2, FLX1, YPS1, RPS1A, CSM2, PDC1, RPL7A, RPL43A, PUF2, ECM33, TOM40, RAD14, ERG2, GTR2, IMD3, ATG23,
PCL1, RPS9B, ERF2, RPS9A, SPE2, GAL11, RPL40B, MLP1, RPL8A, SLX8, RPL23B, HRI1, RPL9A, TDH3, FAA4, SER3, YOX1, BDF1, SRL1, ENV9, STF1, RPP1B, COA6, RPS22A, TAH11,
SSC1, ASR1, CUE5, RPS26B, YER188C-A, RPS24A, RBA50, BPH1, RSM22, ENO2, ENO1, RPL12A, RPL24B, CYC1, NVJ2, URA2, LYS9, SFT1, ERG13, ADK1, RPL5, YGR117C, RPS23A, RXT3, RPL31A,
TKL2, YOL038C-A, RPL23A, YJL047C-A, UBX6, RPL39, RPS16B, COX4, RPL11A, PRE2, RGD3, MOT1, RPL32, ROX3, COX11, CMC4, RTN1, LYS4, RPS2, MON1, TMC1, ACS2, RPS27B, RPL12B, ECM12,
COM2, HSC82, RPN4, TOS2, PET54, TRS31, RPL34B, SHR5, HSP150, STE23, ECM19, CCW14, RSF2, PGK1, ADP1, STP22, GPM1, PTH1, GPI16, ERG9, VMA9, LDB16, RPL34A, HMF1, RPS13,
AIM7, DLD3, TFA2, MHF1, GLO4, PAM16, YHR173C, MF(ALPHA)1, YOL097W-A, SER1, RPS30B, FYV12, NOC4, ASN1, PRE6, PAD1, HST3, AHC1, TSR1, RPS29B, DUF1, RPL4B, AHP1, RPA14, CPR1,
ERD2, UTH1, UTP5, NCB2, NDE1, YNL134C, RPS30A, RPS19A, PMP3, YNL190W, MMF1, RPS18B, SEC10, RPS31, MVD1, COQ2, RPL20B, RPS19B, SRO9, GFD2, SSN8, RPS5, YGR079W, PAC10, FAS2,
GCG1, HOG1, UBI4, RUB1, YBR196C-B, NPL3, CYM1, SYH1, MSD1, YMR001C-A, MIX17, CDC5, AIM34, YEL025C, RIP1, POC4, ZWF1, RPS3, AFT1, RPS17B, ADA2, PSF1, RPL21B, TEF4, RRP14,
MCM1, EDS1, RAD51, PUP3, DMC1, AIM11, EFB1, BAP2, TDA3, YBR196C-A, PGI1, MIR1, BNA2, HMS2, ZTA1, TDH2, ITR1, ISU1, YDJ1, SDS23, OLE1, MTQ1, TAD2, KAR2, EFT2,
EFT1, SEN2, YCR024C-B, PMP1, DMO1, JHD2, ATP2, CUP1-2, CUP1-1, SOD1, ADO1, GIP3, SSA1, SPT8, ERG3, SVL3, RPL8B, RPM2, ORM2, DIC1, SSB1, SLM5, GND1, SWT1, RPS28A,
GLN4, YPS3, YAR1, TMA19, NUP120, RPL22A, BMT6, YGL235W, MTO1, ADE57, TIM23, ACC1, YME1, EAF3, CYT1, SPL2, GFA1, PHS1, BLI1, HHT1, HHF1, PSA1, YGK3, RPL25, CDC19,
YAP1, ERG6, YAP1801, SOL3, MPC2, MSB2, YLR415C, VPS36, PUN1, MRH1, HNT1, CDC48, MUD1, YHR054C, SWC5, SPO24, VMA4, MRS2, MIP1, YPL245W, RBD2, NTC20, RPT4, GCD1, COX5A,
COG5, VRP1, RPP0, RPS21B, LCB3, HPT1, RFT1, PIM1, HAP3, MUP1, HMX1, ENT2, QCR9, TIF2, TIF1, AST1, PGA3, SLA1, PDR3, LDB7, YGL007C-A, PMA1, YNG1, TRX1, MIG2,
UTR2, SSA2, YER053C-A, RPS22B, KIC1, BIG1, VTC3, CTF19, YCL042W, PDI1, GLK1, RPS7B, CYS3, TAL1, TRM112, FPK1, ENT4, YLR030W, RPL15A, PMR1, CUP2, YJR146W, RPS4A, YSY6, TOS1,
EXO5, SEC62, NOG1, YJR029W, YGR027W-B, OLA1, TCP1, CCT6, ARL1, ARF2, ARF1, SSB2, ERG25, SMT3, GNP1, PMA2, EGD1, YHL015W-A, RPS20, VID24, RPL37B, PLM2, PHO84, GTR1, ALD6,
SAH1, ERG28, GIS2, PIL1, MRPL8, LAS21, DLS1, COA3, GAT1, FRS2, SMK1, NHP6A, YBL029C-A, PET9, AAC1, YHR140W, RPL14B, ARO9, YEF3, RPL22B, YDL144C, SFP1, DUS3, FLC1, MDJ2,
EGT2, ERG10, QCR7, PDR5, TMA20, ILV3, ESS1, SWF1, ARO1, RKI1, YLR412C-A, INA1, UPS2, MRS4, CIS3, CTR2, SUP35, BAT2, YIL046W-A, SYG1, MET30, CCT4, SEC31, ASF2, BDH1
